# immunodeficiency 107

Organism: Mus musculus
Source: Alliance of Genome Resources disease annotations
Evidence codes: IEA electronic annotation

A primary immunodeficiency disease that is characterized by the development of invasive and severe life-threatening infections with S. aureus affecting the skin and/or lungs and that has material basis in heterozygous mutation in the OTULIN gene on chromosome 5p15.

Associated genes (1):
- Otulin (OTU deubiquitinase with linear linkage specificity): implicated via orthology, IEA based on OTULIN (Hsa)

Identifier: DOID:0061076
Synonyms: IMD107
Parent terms: is a autosomal dominant disease; is a primary immunodeficiency disease; is a lung disease; is a Staphylococcal Infections
